# intestinal disease

Organism: Homo sapiens
Source: DISEASES (Jensen lab), knowledge channel; confidence from 1 to 5

A gastrointestinal system disease that is located in the intestine.

Genes annotated directly (2):
- SAA1 (serum amyloid A1): confidence 3, AmyCo
- SAA2 (serum amyloid A2): confidence 3, AmyCo

Genes annotated directly: confidence 5, MedlinePlus (33):
ABCB1, ABCG5, ABCG8, ACTG2, APC, ATG16L1, FLNA, HLA-DRB1, IL10, IL10RA, IL10RB, IL12B, IL23R, IRF5, IRGM, JAK2, LMOD1, LRRK2, MUC2, MUTYH, MYH11, MYLK, NOD2, NRG1, NRG3,
PTPN2, SEMA3C, SEMA3D, SLC22A4, SLC22A5, STAT3, STK11, TYK2

Genes annotated directly: confidence 5, MedlinePlus | confidence 4, UniProtKB-KW (6):
- EDN3 (endothelin 3)
- EDNRB (endothelin receptor type B)
- GDNF (glial cell derived neurotrophic factor)
- NRTN (neurturin)
- RET (ret proto-oncogene)
- SOX10 (SRY-box transcription factor 10)

Genes annotated directly: confidence 4, UniProtKB-KW (4):
- L1CAM (L1 cell adhesion molecule)
- ZEB2 (zinc finger E-box binding homeobox 2)
- KIFBP (kinesin family binding protein)
- ECE1 (endothelin converting enzyme 1)

Further genes annotated to more specific terms (38):
ALX4 BMPR1A CASK CBS CFTR EPCAM GATA4 HLA-DQA1 HLA-DQB1 LCT LRP2 MCM6 MED12 MLH1 MLH3 MMADHC MSH2 MSH6 MSX2 MTHFR MTR MTRR MYO5B NOTCH3 PMS1
PMS2 RMRP RRM2B SALL1 SAR1B SGO1 SLC46A1 SMAD4 STX3 TGFBR2 TXNL4A UPF3B ZFPM2

Identifier: DOID:5295
Synonyms: intestinal diseases
Parent terms: is a gastrointestinal system disease
Child terms with annotated genes: inflammatory bowel disease (21); sitosterolemia (2); rectal disease (22); Peutz-Jeghers syndrome (1); colonic disease (38); Cronkhite-Canada syndrome (5); intestinal obstruction (10); Intestinal Neoplasms (10); Malabsorption Syndromes (13); bowel dysfunction (4)
